Organism: Mus musculus
Source: miEAA, GO Annotations indirect mature

microRNAs (1):
- mmu-miR-1905

microRNA set: positive regulation of bile acid secretion (GO:0120189)
